Organism: Mus musculus
Source: MSigDB 2026.2.Mm, Mammalian Phenotype Ontology

Members (53):
- Alx1 (ALX homeobox 1)
- Arid5b (AT-rich interaction domain 5B)
- Bmp7 (bone morphogenetic protein 7)
- Bnc2 (basonuclin zinc finger protein 2)
- Cdon (cell adhesion associated, oncogene regulated)
- Csgalnact1 (chondroitin sulfate N-acetylgalactosaminyltransferase 1)
- Csrnp1 (cysteine-serine-rich nuclear protein 1)
- Cyp51 (cytochrome P450, family 51)
- Dlx2 (distal-less homeobox 2)
- Dlx5 (distal-less homeobox 5)
- E330023G01Rik (RIKEN cDNA E330023G01 gene)
- Ece1 (endothelin converting enzyme 1)
- Ednrb (endothelin receptor type B)
- Esrp1 (epithelial splicing regulatory protein 1)
- Eya1 (EYA transcriptional coactivator and phosphatase 1)
- Eya4 (EYA transcriptional coactivator and phosphatase 4)
- Fgf9 (fibroblast growth factor 9)
- Fgfr2 (fibroblast growth factor receptor 2)
- Fgfr3 (fibroblast growth factor receptor 3)
- Foxc2 (forkhead box C2)
- Foxf2 (forkhead box F2)
- Foxn3 (forkhead box N3)
- Glg1 (golgi apparatus protein 1)
- Gli2 (GLI-Kruppel family member GLI2)
- Gli3 (GLI-Kruppel family member GLI3)
- Gsc (goosecoid homeobox)
- Irf6 (interferon regulatory factor 6)
- Jag2 (jagged 2)
- Kcnj13 (potassium inwardly-rectifying channel, subfamily J, member 13)
- Kcnj2 (potassium inwardly-rectifying channel, subfamily J, member 2)
- Memo1 (mediator of cell motility 1)
- Mn1 (Mn1 proto-oncogene, transcriptional regulator)
- Msx1 (msh homeobox 1)
- Nedd4 (neural precursor cell expressed, developmentally down-regulated 4)
- Pax6 (paired box 6)
- Pax9 (paired box 9)
- Pdgfc (platelet-derived growth factor, C polypeptide)
- Pds5b (PDS5 cohesin associated factor B)
- Prickle1 (prickle planar cell polarity protein 1)
- Prrx1 (paired related homeobox 1)
- Rspo2 (R-spondin 2)
- Schip1 (schwannomin interacting protein 1)
- Sgpl1 (sphingosine phosphate lyase 1)
- Spry2 (sprouty RTK signaling antagonist 2)
- Tbx22 (T-box 22)
- Tcof1 (treacle ribosome biogenesis factor 1)
- Tgfb2 (transforming growth factor, beta 2)
- Tiparp (TCDD-inducible poly(ADP-ribose) polymerase)
- Tmem107 (transmembrane protein 107)
- Vax1 (ventral anterior homeobox 1)
- Wdr19 (WD repeat domain 19)
- Zeb1 (zinc finger E-box binding homeobox 1)
- Zfp950 (zinc finger protein 950)

Set: MP_ABNORMAL_PALATE_BONE_MORPHOLOGY
any structural anomaly of the maxillary or palatine shelves that comprise the bones of the hard palate
Exact source: MP:0009891
